IMP biosynthetic process
Homo sapiens, Harmonizome dataset GO Biological Process Annotations 2023

The chemical reactions and pathways resulting in the formation of IMP, inosine monophosphate. (Gene Ontology, GO_0006188)

Link: http://amigo.geneontology.org/amigo/term/GO_0006188
Set type: biological process
Association: gene-biological process associations from curated gene annotations
Measurement: association by literature curation

Genes (8):
- HPRT1 (hypoxanthine phosphoribosyltransferase 1)
- AMPD2 (adenosine monophosphate deaminase 2)
- AMPD3 (adenosine monophosphate deaminase 3)
- PAICS (phosphoribosylaminoimidazole carboxylase and phosphoribosylaminoimidazolesuccinocarboxamide synthase)
- ATIC (5-aminoimidazole-4-carboxamide ribonucleotide formyltransferase/IMP cyclohydrolase)
- GART (phosphoribosylglycinamide formyltransferase, phosphoribosylglycinamide synthetase, phosphoribosylaminoimidazole synthetase)
- AMPD1 (adenosine monophosphate deaminase 1)
- PFAS (phosphoribosylformylglycinamidine synthase)
